Organism: Rattus norvegicus
Source: Alliance of Genome Resources disease annotations
Evidence codes: IEP expression pattern

Associated genes (8):
- Dmd (dystrophin): marker, IEP PMID:29154080
- Errfi1 (ERBB receptor feedback inhibitor 1): marker, IEP PMID:29154080
- Muc3a (mucin 3A, cell surface associated): marker, IEP PMID:29154080
- Pmp22 (peripheral myelin protein 22): marker, IEP PMID:29154080
- Serpina10 (serpin family A member 10): marker, IEP PMID:29154080
- Slit2 (slit guidance ligand 2): marker, IEP PMID:29154080
- Syt13 (synaptotagmin 13): marker, IEP PMID:29154080
- Tgfbr2 (transforming growth factor, beta receptor 2): marker, IEP PMID:29154080

Disease: small intestine carcinoid neuroendocrine tumor
A neuroendocrine tumor that has material basis in cells of the neuroendocrine system and that is located in the small intestine.
Identifier: DOID:0050925
Parent terms: is a small intestine cancer; is a neuroendocrine tumor
